Organism: Homo sapiens
Source: Enrichr library PFOCR Pathways 2023
Set type: genes read from a pathway figure of a published paper
Resource: https://pfocr.wikipathways.org/

Genes (9):
- C3AR1 (complement C3a receptor 1)
- GAS7 (growth arrest specific 7)
- GPX3 (glutathione peroxidase 3)
- LACTB (lactamase beta)
- LPL (lipoprotein lipase)
- ME1 (malic enzyme 1)
- TG (thyroglobulin)
- TGFBR2 (transforming growth factor beta receptor 2)
- ZFP90 (ZFP90 zinc finger protein)

Set: PMC2837947 F2
Study: PMC2837947
